Organism: Homo sapiens
Source: Enrichr library ENCODE and ChEA Consensus TFs from ChIP-X
Set type: target genes near binding peaks of a transcription factor in ChIP experiments

Genes (994):
ING1, SLC9A1, FAM161A, RAB40B, PLCL1, HIPK1, SNORD59A, SKA2, PSMA5, BCL2L1, PCNP, RPL18A, MTOR, PIN1, RUVBL1, CCDC61, C22orf39, ZNF202, ZKSCAN5, SEM1, SFXN3, IER5L, LTN1, MPND, ZNF626,
CCNL2, GID4, EPCIP-AS1, ZNF497, SNRNP25, DUSP12, RPS9, PMS1, KATNB1, FOXK2, ANKRD39, COPS4, GLS, RUMY1, MDM4, RAB3A, NUDT2, AP3M2, DDX39A, GOT2, HERC3, GPATCH4, BICRA, ZNF789, SMDT1,
HIF1AN, DIAPH3, ZNF493, SMIM7, GOLPH3L, ZNF555, SNORD60, HSPB6, COG8, METTL13, TMEM170A, CEP57, DCUN1D4, TRAM1, INTS3, NBR1, LNX2, DRC2, ACYP1, ZCCHC4, LETM2, EIF3G, ZNF563, FBXO5, INTS4,
ADPRS, ZNF436-AS1, HNRNPUL1, ABCA11P, RINT1, GLI4, YLPM1, ERAP1, KBTBD3, MYH14, WBP11, COMMD5, CCDC90B, RABGGTA, C12orf60, ABHD8, PCNX3, MPHOSPH8, PPP2R5A, RPL10, CSE1L, ZNF620, RBM45, ZDHHC24, ZSCAN20,
STK40, GPR108, LOC148413, MATCAP1, MRTFA, C9orf85, TRAPPC6A, GET3, USP16, R3HCC1, STPG1, ALKBH7, JRK, KCTD9, POLR3K, MPRIP, DDX50, RRN3, PCYOX1L, DEPDC5, RAB4B-EGLN2, UPRT, PDXP, SLC25A25, GGCT,
TUFM, SLC25A28, RPL36AL, SPTLC2, ZNF707, ZDHHC9, RAB8A, ENO1-AS1, UACA, SNRPA, RMI1, POLR2C, RSBN1L, CEP164, MEGF9, ATG101, DCTN4, NMT1, TOMM40L, MIR3687-1, TUBB4B, MLH1, JPT2, PRPF8, HSPA5,
ARAF, HNRNPC, ZSCAN25, RPL18, ZNF211, FRMD5, PCBP2, ABHD17B, NUDT16, SPHK2, P2RX6P, PIGO, MARS1, PPIA, RAB5C, CHLSN, SNORA70, CNST, RPL41, ATP5PD, SCAI, NDUFAF8, ACTN1, CYLD, PLEKHA8,
TYW1B, RTTN, NR2C1, HAPSTR1, SYS1, SSRP1, MED7, PPFIBP1, TRAFD1, TPX2, TARS2, RTRAF, ATP6V1D, ARL16, KCTD2, RGS9BP, OSBP, CEP89, KLHL25, PEF1, TRIM52, PFDN5, CCDC137, TMX2-CTNND1, HIP1,
RHOT2, CREB3, ACTMAP, FLII, FRS3, EEF1AKMT2, TRIM35, TEDC1, LOC339874, NPHP4, APPL1, HS3ST3B1, ITPKC, ROGDI, PWWP2A, EIF2B2, AFG2B, TXNL4B, ASB6, FBXO8, MIR638, UBE2J2, WASF2, SPSB3, DNAJB5,
UGP2, ZBTB20, PGD, ZNF837, GATAD2A, RBM27, GGA1, FNBP4, TRAPPC11, LRRC59, DROSHA, HYCC1, SNHG20, PPP1R7, STIP1, DCAF4, B9D1, PJA2, TRAPPC6B, CYTH2, CNOT1, HARS1, SAP30L, MTFR2, AARS2,
ZNF501, PRPF18, SMARCD1, DHX38, ZNF696, SLC25A3, WBP1L, UBXN6, MAP3K9, SCARNA13, CHD6, WBP1, ZBED8L, C5orf34, RPUSD3, ATF7IP2, NGDN, RAB5B, LAPTM4A, MIR3648-1, ABL1, CNNM2, GLCE, GGPS1, FANCF,
WHAMM, CNPY3, HDAC4, LRCH4, MAEA, MECP2, GTF3C5, ANKHD1-EIF4EBP3, PMF1-BGLAP, SNORA71E, GPR137C, AGFG2, RALGPS1, SCARNA16, NECAP2, DNM2, SH3GL1, TDRKH, NUCB2, OST4, CREB3L2, YJU2, ZFP62, TSPAN15, ALG11,
ARL4A, NAIF1, CAND1, NEK4, MIEF2, MYH10, MTRES1, DRC3, SETD5, EIF2S1, PACSIN2, ZBTB3, PRKACA, PDE6D, ARID4B, COPS9, UBE2Z, RPS6KA5, CEP131, CEP44, PNN, PPM1B, HARS2, FAM117A, MIR4258,
CALR, MEGF8, HNRNPR, DCAF7, MDC1, DHX8, CBLB, GNA12, NARF, STARD7, NUBP2, ZNF724, RPL11, RAB2B, SCYL3, MIR22HG, YWHAQ, PHTF2, SRRM3, CYB5R5, SLC39A1, MRPL18, TMEM160, RNF216, HNRNPA0,
RNF34, FKBP14, SLC39A3, SAAL1, RPL36A, AASDHPPT, KAT7, RPL36A-HNRNPH2, CDK2AP2, MRPL12, RBM14-RBM4, SMIM8, CEBPG, ZNF101, ADGRF3, LOC440600, RPLP0, SMAD2, NCSTN, SHKBP1, MIR663A, LMBR1L, RHPN1, CDK5R2, FIG4,
PRKAB2, PABPN1, AMD1, ARMH1, SPC24, KDM6A, NDUFB7, WDR75, PDK2, SUN1, ANKHD1, IDH3G, DDX24, ATP5IF1, STRA13, ANP32A, ZDHHC5, SYS1-DBNDD2, ZNF7, HEXIM2, WDR81, KCNAB2, USP5, YPEL2, RBM14,
MTMR4, KIFC2, ZNF768, DDX49, KMT5C, DRC10, RANBP1, TRAF7, RFX2, SYVN1, FYN, ZNF572, ENO1, ATP5MC2, ETV5, F11R, MED20, ZNF250, CEP152, SPAG7, ZSWIM4, FKBP8, PPP6R3, BYSL, UNG,
PANK2, CCNG1, STXBP5, BTD, AP2A1, MZF1, TCF3, STARD3NL, ENSA, TXNDC16, SCAND2P, ZNF629, STOML2, PSMB3, NCBP1, SSR4, YTHDF2, EIF2AK3, ZSCAN30, INCENP, CDCA3, TRIM41, PHF20, LCA5, RCL1,
MVK, AK2, DDX46, MAPK9, MEAK7, KCTD7, MROH8, JPT1, BBS10, BPGM, TAB1, AKAP13, NFIA, HRAS, LOC730101, TMEM198B, AK9, GLRX5, ACTR6, PTK2B, OTUB2, TBP, ZNF252P-AS1, UVRAG, COA1,
RPL7L1, LAS1L, SELENOI, NR2C2, CHAF1A, POLR2J4, TOP2B, DNAJC7, NDUFAB1, DAPK3, PDIA6, DNAJC27-AS1, DOLPP1, ATF7, RPL37A, PTBP1, SEL1L, NR3C2, POLR3A, CBX5, HMGCS1, EPB41, LIN37, SPRYD3, STX5,
TEPSIN, AGPAT1, DNAL4, TSACC, SNORA50C, VAMP1, HGS, RAB4B, TOMM40, CNOT8, RUMY2, ZNF496, MANF, BRPF3, NLE1, ZNF691, ZNF16, ZKSCAN1, YBX1, KIF1B, OGDH, HOMEZ, LRRC47, ZSCAN9, SWSAP1,
POFUT1, ZNF142, UQCC3, MXD1, MRPS2, SP2, ZRANB3, ZNF619, ELAC1, EIF6, LRRC45, TMEM267, ERCC2, ACTL6A, DNAJC27, TNPO2, SCARNA2, ZNF70, XRCC3, TMEM38A, ARHGAP19-SLIT1, FKBP3, MMAB, TSTD2, POLR3C,
HNRNPA1, SNHG10, SFPQ, CENPM, MAPK7, RBM42, SPATC1L, ANAPC15, ABHD2, RPS20, BFAR, TOM1, ZKSCAN4, MTR, ARVCF, ILK, COX6B1, TMTC4, CYB5A, ZNF517, PPP1R3F, HNRNPA1P10, CHD8, RRBP1, PRR11,
ZNF687, RBX1, ZNF174, BAZ1B, ZNF251, CREB3L4, CKS1B, C1QTNF6, MIR4442, PSCA, MPV17L2, LAMTOR4, NIPAL3, MDP1, ACTN3, COPZ1, NLK, FIRRM, GBF1, ALKBH6, RUVBL2, PSMB7, NUMB, TRMT2A, TRIP11,
NF2, PARS2, EIF5A, CNOT3, TMEM60, SHC1, TOM1L2, CRYZL1, KMT5A, RPS7, ZC3H10, ZNF148, GBA1LP, CANX, MACO1, HNRNPD, OSBPL2, DAZAP2, TDP1, MED30, CIT, TTBK2, ITFG2, ABCD4, PRICKLE4,
ANKRD27, MTMR12, CETN4P, PROSER3, SEC14L1, GATAD2B, TMEM205, RAB11B, ERI3, FBXO24, PAIP2B, NFATC2IP, ORC6, PC, MXD4, UBP1, ZNF445, GRK6, RNF4, HNRNPLL, TICRR, MUS81, CREB3L3, ZNF23, THOC1,
SORT1, COPA, MRPL37, PCNT, SAMTOR, ZFYVE21, ZSWIM1, MIR658, LRRC56, PER2, DNAJC14, KHSRP, FLAD1, STT3A, SNORA71D, ZNF621, EIF1, EXOC4, FRYL, CLASP1, LSM4, VPS4A, DCAF15, FGD6, GRN,
RFWD3, FER, HNRNPK, PLIN3, MLLT1, LMTK2, ZKSCAN8, TPRN, MSANTD4, PRMT1, ARHGAP19, METTL18, BBX, ZSCAN32, ZNF143, ELAC2, ANKRD11, MARCHF2, VCP, MEF2D, CDCA2, MIR4638, MPZL1, TOX4, FAM76B,
ZSWIM3, AARS1, ARRDC4, PIERCE1, PODNL1, KIF24, OTUD5, FICD, TMX2, TPCN1, STOML1, EFNB2, OGFOD1, DCAF11, LMAN2, FAM133B, PRPF40A, DUSP10, MAP3K11, H2AZ2, ARK2N, NEMP1, MRPL28, FAAP24, CACYBP,
NUDT21, ZMYM5, COQ8B, NDUFS8, ADRM1, SARS2, HEMK1, PRADC1, COQ7, SLC26A2, TARS1, XPO1, SH2B1, RPN2, NFE2L1, FBH1, SUFU, DPY19L3, KANK3, NKIRAS2, CEP68, RRP8, PSMB1, ATP7B, ZMYM2,
RBM25, FAM76A, ZNF252P, AKAP8, HDGFL2, PRPSAP1, TRAF2, PSMD1, PRR13, RPS27L, CCT7, DDA1, ACAP2, COX7A2, ORMDL1, EIF4A1, BRIX1, CDIPT, ANKRD16, JAGN1, RNF13, MED19, LOC100507217, ERG28, RFX1,
DLGAP5, FANCM, MRPS12, MARCHF3, CAMTA1, EIF5, COPS3, WDR70, ARL6IP6, MGAT2, ATAD2B, UQCRC2, WFS1, PNKD, SHARPIN, CIPC, ORMDL2, HLTF, SEPHS2, TMEM9, EVI5L, GLCCI1, RBM15, WDR7, TANGO2,
SNHG11, PGP, ZNF77, CDR2, TIMM10, MAF1, LOC644656, SLC25A42, ATPAF2, THG1L, SAXO6, PMF1, EPM2AIP1, SBDSP1, NCOA2, XTBD1, CCT3, POLR1H, PDP2, BBS12, IFI27L1, CETN3, AAMP, ZNF598, MYH9,
ACTR2, KDM4B, RWDD4, ZSCAN12, PLEKHH2, METAP2, RBM39, NIP7, LOC286190, RHPN1-AS1, HIBADH, VEZT, POLQ, OPA3, G3BP1, BLOC1S3, CNOT12, ZNF271P, ZNF394, SP1, NUP98, USF3, KLF5, MON1B, HACL1,
CENPA, SNRPE, ZBTB7B, ZC3H6, MED4, CCDC102A, PPP2R1A, COPE, ACTR1A, ZNF574, DYNLRB1, RAD1, STK11, ACOT8, SLC25A19, KAT6B, KDM1A, ONECUT2, INHBE, ATP5F1B, ABCB8, ORC2, BAIAP2, C21orf58, MAGI3,
POLR1D, TFB2M, MIR4479, DCAKD, CKAP2L, MBD2, TCP1, OIP5-AS1, ISOC2, ITSN1, TULP3, PGAP2, POLRMT, NCBP3, IP6K1, PLPBP, CREBRF, ZNF775, OXLD1, ATP6AP1, RPS3A, SLC35A1, DPP3, MIR4519, MRPS10,
SNORD104, PNPO, ELMO2, NOL6, ARL14EP, ANP32E, TMEM45A, PPM1K, RNF216P1, LENG1, ALKBH5, ZNF430, COPS8, SNORD54, GRPEL1, SP3, XRN1, ZNF3, FMNL3, PLAGL2, MAML1, IL6ST, LINC00339, ZNF774, AKTIP,
MED29, SFXN5, TTC5, C11ORF48, PTMA, C5orf22, TMEM53, R3HDM1, ZNF436, TTLL5, BCS1L, KDM4A, TBPL1, WDCP, GTPBP1, JUP, RNF115, PASK, TMEM94, PRR14L, ERCC1, TNRC6B, CCDC159, CLNS1A, TCERG1,
TOP2A, MSMO1, YIF1A, PSMD6, ANKRD54, PPP2R5E, PDZD7, MTRFR, SND1, PGBD2, RNF5P1, ZSCAN26, PAF1, PHPT1, IFT46, AKAP8L, ZKSCAN3, TBC1D10B, FHIT, GYS1, BUB3, BCAS3, ZFTRAF1, RTN4, VPS35,
ARHGEF1, CTPS1, RBM4, HBP1, ID2, TLN1, MEX3C, SARNP, ABCA7, PGBD1, CTTNBP2NL, ZSCAN21, UGGT1, MRPS33, TBC1D12, ZNF787, PAXBP1, EFCAB11, RAB40C

Set: SP2_ENCODE
